Organism: Rattus norvegicus
Source: Gene Ontology annotations
Aspect: cellular component
Evidence codes: IBA biological aspect of ancestor; IDA direct assay; IEA electronic annotation; IMP mutant phenotype; ISO sequence orthology; ISS sequence or structural similarity

Genes annotated directly (11):
- Cacng7: part of, ISS; IEA; ISO
- Cacng4: part of, ISS; IEA; ISO
- Cacna1s: part of, ISS
- Cacnb3: part of, IMP PMID:10666413; IDA PMID:15170217; IDA PMID:25527503; IEA; 1 more
- Cacna1d: part of, ISO
- Cacng8: part of, ISS; ISO
- Cacna2d1: part of, IDA PMID:25527503; IBA; ISO
- Cacna1c: part of, IDA PMID:15170217; ISS; IEA; ISO
- Cacng1: part of, IMP PMID:9049149; ISS; IBA
- Cacng6: part of, ISS; IBA; IEA; ISO
- Cacnb2: part of, IDA PMID:26680202; IEA; ISO

GO term: L-type voltage-gated calcium channel complex
A type of voltage-dependent calcium channel responsible for excitation-contraction coupling of skeletal, smooth, and cardiac muscle. 'L' stands for 'long-lasting' referring to the length of activation.
Identifier: GO:1990454
Parent terms: is a voltage-gated calcium channel complex; part of T-tubule
